# C MALE GENITAL

Organism: Homo sapiens
Source: Enrichr library UK Biobank GWAS v1
Set type: genes mapped to variants associated with a trait
Resource: https://www.ukbiobank.ac.uk/tag/gwas/

Genes (29):
IRX4 BIK MYEOV DLG3 ITGA6 OTX1 THADA TET2 PDLIM5 MSMB MUC22 NUDT11 SNX13 KLK3 SPINT2 SKIL TH CHMP2B FOXP4 NKX3-1 HNF1B JAZF1 KRT8 HOXB13 POU5F1B
SLC22A1 BHLHA15 TERT TAB3
